Organism: Homo sapiens
Source: ChEA3 tissue library, pancreas
Content: genes co-expressed with the factor in samples of this tissue

Co-expressed genes (300):
TET1, PRTG, PLEKHA8, TRIM71, LIN28B, NR6A1, AMOT, HYCC1, TRIM24, FLRT3, GLDC, CAVIN4, FAT3, IGF2BP1, MSANTD3-TMEFF1, PLA2G12B, H3C12, CBX2, CCNJ, FBN3, ACVR2B, COL4A6, OTX2, KDM5B, ZFP42,
ADAMTS19, AGO1, LIN28A, TBL1XR1, MTTP, CLDN19, AKR1D1, RPS3AP42, UNC93A, CPN1, ZNF260, TGIF2, ADH5, C5, LRP6, PANK1, COL26A1, F2, IPO5P1, PARD6G, PGAM1P9, SMARCAD1, SALL4, CGA, HIC2,
ZNF560, ARL5B, H1-5, N4BP2, SP8, FREM2, CCDC141, ZNF614, STK26, SOX11, LAPTM4B, DPY19L3, MSH6, KCNH5, LDHB, AK4, B3GALT1, ADGRL3, H2AC13, TBX20, TLN2, ZNF443, HNRNPLL, PLSCR5, GUCY1A2,
DCPH1, CDH6, H3C8, CNTNAP4, CDH2, LRP2, KLHL7, SLC16A1, H3C13, ATP11C, TUBB3, RP11-415I12.2, DIPK2A, TEAD2, FZD5, EGFLAM, SIKE1, NCAPD2P1, SEMA3D, EPHA6, IDH1, ENAH, SPMIP5, OR4K8P, UBTD2,
FRAS1, PABPC4L, RP11-366M4.19, SOX4, RBBP4, TYRO3, H2BC13, SINHCAF, YPEL4, H2BC10, ZNF124, SLC2A3, FLRT2, DNMT3B, APOC1, DCP2, H3C6, THSD7B, H3C15, H3C14, APOA2, H2AC7, SELENOP, LAMA1, PCDHB5,
CBS, COL25A1, GRIP1, BTN1A1, APOA1, H3C7, MEX3A, MEX3C, CCNG1, ZNF730, ZBTB39, NDUFB11P1, STMN1, ZNF48, CACHD1, MYL3, OSBPL9, PCDHB2, KDM1A, RCN2, ZNF613, H4C11, PTPN5, CECR2, CTD-2265D6.2,
APAF1, RELN, NAALAD2, POMK, SMLR1, PRSS35, NLN, CRHBP, PHF6, APOE, DBN1, KLHL23, WEE1, H2AC12, MICOS10P4, E2F5, NLGN4X, LRRC40, MYH10, GPR161, TSPAN6, TUBA5P, COL4A5, DNMT3A, TTC6,
PACC1, OR4E1, ZBTB34, SORD, KEL, TCF12, PAPSS1, MTF2, CSRP2, GLYATL1, ADAMTS9, SYTL5, RP11-15H20.8, SERINC5, ANGPT2, NPY1R, AC104131.1, STRADB, ZNF649, RNF34, AFF2, PLS3, AMHR2, NIPSNAP1, NONO,
SNCAIP, SOAT2, ZNF670, TUBB2B, PTPRG, MACROH2A2, EXTL2, ZNF627, VWCE, ZNF281, NREP, LYPD6B, C18orf54, IGDCC4, DUSP9, AK4P1, B3GLCT, HAPLN1, ARID3B, TMSB15A, HMGN1, CEP78, CSMD3, SPHKAP, ACOX2,
CBX5, NUAK1, KDM6A, ALDH6A1, HEPH, ZNF74, SERPINH1, HAO2, NHSL1, PGA4, GTF2IP4, NFXL1, ARHGAP42, KRTAP9-9, PGA5, UNC13C, RSPRY1, SET, GPAM, FZD7, ZNF184, ZNF738, FAM184A, LYPD6, AC012078.2,
RAP2C, HTR1E, CTPS2, APOB, MYCL, USP22, AGPAT4, OR4K7P, SNX19P1, UGT3A1, LRP1B, CCDC117, HDAC2, PCMTD1P2, FREM1, AGL, JADE3, RIC1, SKP2, ZBED4, NADK2, RP11-275A14.1, ZNF644, RAP2A, TEX101,
NEUROG3, MB21D2, KRAS, ZNF84, TMEM144, SLC22A7, XKRX, CHD1L, ADGRA3, ZNF625-ZNF20, TMTC4, AGPS, IL17RD, KLHL13, CYP4X1, NODAL, PURG, PROKR1, AC243790.1, CTSV, BIN1, RIT2, ZDHHC20, WDR41, NTS

Transcription factor: ZNF286A (zinc finger protein 286A)
